Organism: Homo sapiens
Source: ChEA3 tissue library, ovary
Content: genes co-expressed with the factor in samples of this tissue

Co-expressed genes (300):
AP000357.4, NRBF2P3, RPS4XP16, SC22CB-1E7.1, AL513523.1, AL513523.2, WASF1P1, CYP4F30P, AC004062.2, TUBBP9, RPL32P34, FRG2MP, PGAM1P13, FRG2DP, RP11-326L9.2, UBL5P4, CTC-320C6.1, SMPD4P1, AC006499.1, FUNDC2P4, CTD-2562G15.2, RP11-543B16.2, RP11-433C9.3, RPL32P9, CTD-2535P7.1,
ZRSR2, CNGA2, ANKRD26P2, ARL5AP4, GOLGA2P4, RP11-69H7.4, AC092570.3, AP000563.2, RP11-24M17.5, VDAC1P3, DEFB132, RPL31P2, AC011290.5, RP11-247I13.3, PPP1R11P1, TINCR, SIRPAP1, RP11-447L10.1, RP11-121C6.4, CCT4P2, AP004290.1, RP4-566D2.1, RP11-460B17.1, IGHV3-60, RP5-937E21.8,
RP4-614C10.1, HMGB3P9, XX-FW81066F1.2, RP11-588L15.1, ANKRD36P1, KNOP1P2, RP11-692M12.5, BTBD6P1, KRTDAP, TUBA3C, RP11-507M3.1, YPEL5P1, ACTL7B, FOXP3, BTF3P11, RP11-65J3.6, GLULP6, RP11-15E1.4, RP11-365F18.3, ZFP41, AHI1, RP11-426L16.10, NMD3P2, LL22NC03-24A12.9, MKS1,
FGF20, PRSS36, SLC4A1APP1, PPP1R2C, RP11-813B8.1, AC007679.4, NPM1P52, RPL23AP86, GOLGA2P9, RP11-154D3.1, VSIG8, IRF4, HNRNPA1P29, IGHV3OR16-10, RPEP4, URAHP, RP11-1H8.4, RP11-720N19.1, ATXN7L1, ELL3, RP11-78H18.2, PHF5AP1, RP11-613E4.4, ZNF436, CCNB2P1,
RP11-152C15.1, KRT8P41, TBC1D25, NUTM2B, LINC00431, GPATCH4, KRT8P2, IGLV1-36, CYP2G1P, ANKRD19P, XXBAC-B562F10.11, TIFA, CH17-128G5.1, NXF3, RP13-395E19.4, TSSK5P, AL513122.1, RCN1P1, GSTM1, KCNA6, IGHV1OR15-6, RP11-322E11.1, CKLF-CMTM1, IGHV3OR16-15, ST3GAL3,
MTND4P4, RP11-190G13.4, CTD-2522E6.4, RP11-159H22.1, SDR39U1, ARID3B, THAP2, ZNF454, APOO, CSTF1, PRSS48, RP11-494M8.1, RP11-403E24.1, NDE1P2, OR4A42P, CZIB, DUS2, RPL17P25, LOC100421166, UGT2A1, TRIOBP, AGK, VDAC1P6, RPSAP70, RP3-423B22.5,
PPP1R8, PSEN1, AC073610.5, RP11-635N19.2, DNM1P51, TSGA10, USP41P, KCTD10P1, GOLGA6L7, ENO4, AIFM2, HTR3B, APOBEC3F, RP3-344J20.1, CNN2P7, HMGXB4, KRT17P2, RPL29P11, NAGK, ADAM20P1, ZNF574, ATP5F1AP4, RPL5P24, RP11-298A10.1, SPATA33,
CDHR3, WDR89, SHISA6, GCNT7, ZNF670, COPS5, RP11-79P5.10, RP11-478C6.2, VCPKMT, YWHAZP5, TMEM216, RP3-323B6.1, HIGD1AP9, ALG1L12P, AJ239321.3, RAC1P5, SRMP2, RP11-108M12.2, MTND6P32, RP11-109M19.4, CTC-512J12.7, MUC1, CDADC1, RP11-525E9.1, RP11-12A2.1,
MTND3P12, TRIM26BP, KCNV1, RP11-125H8.1, FUZ, CDC42BPG, RP11-834C11.7, NUDT1, RP11-707O23.5, RP11-260A9.1, C2orf76, CHRAC1, SLC10A7, TAS2R46, OR7E13P, IGLV2-33, PUS3, ZNF833P, MTND5P7, MID2, PIN4P1, PWP1, AC019185.2, AC133965.1, SDHAF2,
TMEM81, F2RL2, DASS-23B5.1, UBE2L2, MAK, CD8B, RP11-32B5.1, AL049829.1, ZNF589, RP11-1H15.1, TTC21A, RP11-397P13.6, MPHOSPH6, CHRM4, DRC10, AC005300.5, FOLR3, RP11-288H12.3, CLCNKA, GAPDHP21, LYPLA2P3, DUXA, ARMH4, APEX2, SLC67A1-AS,
TRBV24-1, RP11-133N21.7, CH17-258A22.4, AC068044.1, CYP4F27P, NUDT22, RP11-810F22.1, C3orf49, RP11-39E3.5, FFAR1, MYBPC2, CIMAP2, RP11-573M3.3, TATDN1, AC093166.3, RP11-597G23.1, TRAV24, MRPS18A, FRS3, AC003002.4, RPL8, TRAF3IP3, RP11-157K17.5, ANAPC13, RP11-686D22.3,
DYNC1I2P1, RP11-771F20.1, TRBV5-7, FGF4, UTP4, IGHV7-81, RPL9P3, AP000889.1, OR7A19P, EGFEM1P, LYAR, MLF1, PHKG2, FIBP, COX16, ZNF541, WASH4P, DMRT3, CTD-2555K7.3, CIRSR, RP11-335G20.7, RHEBP1, RP11-301M17.1, FAM218A, UNC93B5

Transcription factor: ZNF34 (zinc finger protein 34)
